# VCAP_PROSTATE

Organism: Homo sapiens
Source: Harmonizome dataset CCLE Cell Line Proteomics
Set type: cell line
Association: gene-cell line associations by differential expression of genes across cell lines
Measurement: protein expression by mass spectrometry

Prostate Adenocarcinoma cell line (Cancer Cell Line Encyclopedia)

Genes (334):
SPG7 ANXA9 MIMS1 COG6 RIOK1 MSRA TRIM72 GGACT SLC2A3 MEAK7 PLEKHH3 CUTC B3GNT3 SURF1 RASSF1 CUL2 RNASEL MSRB3 MTMR14 DTNA SLC12A9 TATDN3 DRG1 SASH1 TACC1
ARRB2 BORCS8 DOCK1 MTR NFX1 AGA ALG9 QKI HBG1 DUSP11 NOVA1 TBC1D13 ACSF3 DHCR7 NELFCD IKZF1 HDHD3 EIF2B4 ITGB1 TPM4 PCIF1 ARAF TOP3B WWTR1 R3HDM2
CAPZB PKM EPHA6 ASAP1 TANC1 GSDMD PRPF8 KCNMA1 NASP CDC42EP2 SOX9 MBD6 IFT140 HNRNPR FCHO1 MLLT3 SH3BGRL RPLP1 ALS2 ALDH1A3 GBP1 TCTN2 ACSL1 GPA33 HNRNPU
PURB TFR2 HOXB9 CCDC102A NUDT4 RBM12 FBXW7 NEGR1 PAICS RAB3GAP1 DTX3 ILK MALSU1 DPEP1 TBP OGFOD1 FMC1 SLIRP FBL ROMO1 ZNF618 RBM27 KHDRBS1 PPIL2 ANKRD17
THRAP3 SSBP1 GALNT6 SHMT2 TUBGCP6 NAGA ANKRD50 NUMB NTHL1 ZNF503 MKRN1 SECISBP2 IGF2R MUC5B HLA-A MAP3K1 NIBAN2 RPP21 MRPL21 NT5C3A CORO1B AGAP3 TONSL VIRMA H1-4
FOXM1 RNF135 EHHADH YBX3 ZC3H10 COL18A1 MCRIP2 DCLK1 SLC25A35 E2F4 MDC1 PHF5A LTBP4 PRPF40A ARL14EP F5 TSR2 CBX8 LPCAT3 PFDN1 HLA-B LENG8 MPRIP DLST RNF31
FAM174A SACK1D TOR2A NDUFV1 NDUFS3 GPHRB GGT7 PAXIP1 STX8 RPL7L1 PDLIM1 SLC25A44 ATP9B CD2AP LDHD DACH1 POLR3C PDK3 FAM234A WDR35 NSMCE4A DDX60 ELOC POP5 DDX41
CEP170 CSNK1E LRRC14 ANAPC5 ANKH CHCHD1 TMEM223 TRA2B EEA1 FRK RB1CC1 UBAP1 PGAM5 CTSD RCE1 TDRD7 DDB1 TMEM62 ACSF2 GALNT1 ANKLE2 ROBO1 CLDN3 BZW1 SMG8
MTA3 TNFRSF10B NOL12 EFHD2 CDK1 PTGS1 CEP76 DAGLB NCBP3 NCEH1 MINK1 RRP7A PIK3AP1 AFP KIF5B NMNAT1 CBX1 POLR1D EIF5B UQCRFS1 EMG1 DDR2 TEAD2 RNF114 FST
MTUS1 WRN KRT72 PMPCA AP2B1 NDUFA11 A2M CS ITGB5 MRPL30 SNRPA1 YJU2 ULK1 HSP90B2P SDSL LYST SVIL CYB5R3 RMND5A SP4 METTL5 EPS15L1 DNAJC12 RBSN ATXN2
SMC2 ABCF2 NCKAP1L SCPEP1 PRDM15 CCDC14 TCERG1 POLR2H URM1 SCRN1 ITGB2 MET PITRM1 POLR1C CASP6 LPGAT1 RPRD2 JPH1 BIRC5 ZDHHC8 PRR14L STK38L GALNS STIM1 RPUSD2
PIP4K2C HELZ NDUFA13 DTYMK JPT1 TUBA1C MVB12A CAMKMT CYCS CUL4A PI4KAP2 CHMP1A CTDP1 MCCC2 MDN1 PTPRC WIPI1 PSMC6 SGF29 RUFY2 GSPT2 RPS23 CDK12 HMGN4 CARD19
MLEC STMN1 FLII ALDH9A1 GATM PARP12 NOM1 NCOR2 HLTF UBIAD1 RBBP4 CSRP3 AK5 PAFAH1B1 LIAT1 POC1B GSKIP PCDHGB2 GART MYO1E PTPN23 LGALS9C CDK7 USP16 EDIL3
CHURC1 GLG1 BCL9 KDM4B RNF168 CYP4F12 ITPR3 MRPS11 KRT85

Link: https://depmap.org/portal/cell_line/VCAP_PROSTATE
